GO term: chiasma assembly
Species: Mus musculus
Database: Gene Ontology annotations
Description: The cell cycle process in which a connection between chromatids assembles, indicating where an exchange of homologous segments has taken place by the crossing-over of non-sister chromatids.
Identifier: GO:0051026
Parent terms: is a cellular component assembly; is a meiotic cell cycle process; part of homologous chromosome pairing at meiosis; part of reciprocal meiotic recombination
Aspect: biological process
Evidence codes: IBA biological aspect of ancestor; IDA direct assay; IGI genetic interaction; IMP mutant phenotype

Genes annotated directly (9):
- Rnf212 (ring finger protein 212): involved in, IMP PMID:24390283
- Msh5 (mutS homolog 5): involved in, IBA
- Ube2b (ubiquitin-conjugating enzyme E2B): acts upstream of or within, IMP PMID:12556476
- Tex11 (testis expressed gene 11): acts upstream of or within, IMP (occurs in spermatocyte) PMID:18316482
- Rnf212b (ring finger protein 212B): involved in, IDA PMID:38865271
- Sycp3 (synaptonemal complex protein 3): acts upstream of or within, IGI with Sycp1 (occurs in oocyte) PMID:22164254 | involved in, IDA PMID:12004129
- Sycp1 (synaptonemal complex protein 1): acts upstream of or within, IGI with Sycp3 (occurs in oocyte) PMID:22164254 | involved in, IBA
- Ccnb1ip1 (cyclin B1 interacting protein 1): acts upstream of or within, IMP (occurs in spermatocyte; occurs in testis) PMID:17784788 | involved in, IMP PMID:24390283
- Brip1 (BRCA1 interacting protein C-terminal helicase 1): acts upstream of or within, IMP PMID:26490168
